Disease: Urination Disorders
Species: Homo sapiens
Database: DisGeNET, curated associations
UMLS: C0042035
Class: Disease or Syndrome

Associated genes (4):
- NOS1 (nitric oxide synthase 1): score 0.30; CTD; 1 papers
- NPPA (natriuretic peptide A): score 0.30; CTD; 1 papers
- TTPA (alpha tocopherol transfer protein): score 0.30; CTD; 1 papers
- TRPV4 (transient receptor potential cation channel subfamily V member 4): score 0.30; CTD; 1 papers
